Organism: Xenopus tropicalis
Source: Alliance of Genome Resources disease annotations
Evidence codes: IEA electronic annotation

Associated genes (1):
- LOC100490752 (tRNA pseudouridine synthase A): implicated via orthology, IEA based on Pus1 (Mmu)

Further genes annotated to more specific terms (1):
- yars2 (tyrosyl-tRNA synthetase 2)

Disease: myopathy, lactic acidosis, and sideroblastic anemia
A mitochondrial myopathy that is characterized by progressive exercise intolerance manifesting in childhood, onset of sideroblastic anaemia around adolescence, lactic acidaemia, and mitochondrial myopathy.
Identifier: DOID:0080099
Synonyms: HEREDITARY SIDEROBLASTIC ANEMIA WITH MYOPATHY AND LACTIC ACIDOSIS; Mitochondrial myopathy and sideroblastic anemia; MLASA
Parent terms: is a mitochondrial myopathy; is a sideroblastic anemia
Child terms with annotated genes: myopathy, lactic acidosis, and sideroblastic anemia 1 (1); myopathy, lactic acidosis, and sideroblastic anemia 2 (1)
